Organism: Danio rerio
Source: Alliance of Genome Resources disease annotations
Evidence codes: IEA electronic annotation

Associated genes (1):
- phf6 (PHD finger protein 6): implicated via orthology, IEA based on PHF6 (Hsa), Phf6 (Mmu)

Disease: Borjeson-Forssman-Lehmann syndrome
An X-linked disease that is characterized by intellectual disability, truncal obesity, seizures, hypogonadism, developmental delay, distinctive facial features, tapered fingers and short toes and has material basis in X-linked recessive inheritance of mutations in the PHF6 gene.
Identifier: DOID:0050681
Synonyms: BFLS; BORJ; Borjeson syndrome; intellectual deficiency-epilepsy-endocrine disorders syndrome; mental deficiency, epilepsy and endocrine disorders; mental retardation, epilepsy, and endocrine disorder
Parent terms: is a syndromic X-linked intellectual disability; is a X-linked recessive disease; is a epilepsy; is a hypogonadism; is a syndrome; is a Growth Disorders; is a obesity
